Gene list: PMF1
Species: Homo sapiens
Database: Harmonizome dataset Pathway Commons Protein-Protein Interactions
Description: polyamine-modulated factor 1.  (NCBI Entrez Gene Database, 11243)
Link: http://www.ncbi.nlm.nih.gov/gene/11243
Set type: interacting protein
Association: protein-protein associations from low-throughput or high-throughput protein-protein interaction data
Measurement: association by data aggregation

Genes (637):
GOPC, RHOA, EXOC6, ZW10, SHD, SNX12, FERMT1, RAC1, BLOC1S2, CPLX1, GBA1, HNRNPF, ASAH1, SKP1, NF1, BLOC1S1, SH3GL2, RMND1, RAB1B, PTP4A1, HIP1R, CALR, CTSA, NEU1, SPC25,
ZNF324B, RAB25, ARHGEF26, DOP1B, SNX3, TCP10L, NCSTN, ZFP1, KHDRBS1, PCTP, ARHGAP8, CIB1, INCENP, VAPA, SNX9, SEPTIN7, OSBP, EXOC1, RAB2A, HAX1, ABI1, STAT1, TLN1, TACC3, SGK3,
CDK11A, XPO4, BCL7A, CDC20, ANAPC5, CDC23, ESPL1, ZNF625, RPL26, CLTA, SNX6, STXBP3, NEK9, AP3D1, RHOF, RAP1GDS1, MAD2L1, PPP1CA, RAP2B, TRAPPC4, ERGIC1, KNTC1, CHEK1, RLF, STAT6,
UBC, BEGAIN, VPS52, STX7, MYOF, NRAS, GAPVD1, STARD7, DCTN2, RSU1, CDC42BPG, KPNA3, SUGT1, DOCK5, CDC26, VPS25, STK38, CALM1, VPS33A, PRKCSH, KNL1, RHOT2, RAB18, APPL2, VPS36,
THAP11, AP2A2, EPS15L1, SLC30A9, NAPG, COG4, SEPTIN2, ARCN1, SNX5, PPP2R2A, DDX17, ANAPC16, XPO7, TGFBRAP1, STAT5B, SCAI, SEPTIN10, ARHGAP17, EPHB2, ODF2L, ARAF, LRBA, TELO2, SEPTIN11, STAT3,
RAB8A, TRAPPC3, PITPNM1, MAPK13, EPB41L5, PHLDA2, SIGMAR1, PHLDA3, LYN, TNK1, HNRNPU, DDX5, ZNF689, PIK3R1, DYNC1I2, OSBPL11, PHKA2, GBF1, MAP2K2, OSBPL8, COPB1, EHD1, HAUS1, RAB5A, WIZ,
PPM1B, SNX15, FLII, NAAA, ZNF274, COPZ1, ZNF724, MAP7D3, TPM2, ZNF568, TBC1D15, ZNF585A, ARHGAP1, SEC31A, LMNB1, NAPA, DSN1, CDC16, DOCK1, PTN, SCYL1, GTPBP1, MED31, ZNF585B, LAMTOR3,
SNX17, TMED1, NDC80, CLCN7, ZNF566, GOSR1, ACAP2, STXBP2, RRBP1, AP2B1, PDS5A, SCAMP1, SEC61B, DYNC1LI1, XPNPEP3, GNAQ, CDC42BPB, SEPTIN9, RINT1, ZNF688, WASH2P, CCNB1, ROCK1, PCM1, VASP,
CHP1, TBC1D9B, ZNF8, MOB1B, SPC24, MAPK3, ARHGEF2, SERPINA1, SNX8, KLC2, ARHGEF1, SMC1A, RAB43, TBC1D4, HTT, CHMP6, EHMT1, PLA2G4A, SEC61G, BLOC1S4, ZNF764, SGF29, ARL6IP1, PDCD4, KIF11,
TTI1, CDC42SE2, ARL2, TSG101, CBX1, PIGR, ANXA9, ARL5A, SNX4, IST1, PDE4D, STK39, DYNLRB1, NUDC, PRR14, SNX2, RIN1, NPR1, AP1S1, LRIF1, ZNF569, NCAPG, SH3GLB1, NAGLU, BICD2,
TTBK2, LAMP2, HLA-B, ANKFY1, COG3, DUSP3, KLC1, OGT, MAPK1, URGCP, ANAPC10, SCAMP3, MYPN, RAB5B, SUV39H1, CDCA8, GANAB, CRMP1, RANGAP1, EGFR, HSP90AA1, FGD4, AP3S1, AHDC1, SELENBP1,
MAPK14, STOML2, ATP6V0C, MAP2K3, HSF2, ZNF264, ITPK1, BUB1, ANAPC4, ECSIT, KIFC3, GDI2, ZFPL1, SDF4, PRKAR2A, EXOC8, PLEKHF2, WASHC4, ZNF552, APOA1, ZNF620, SH2D3A, PPP2CA, COPS7A, NF2,
CEP126, MCM2, VPS16, SNX13, SNAPIN, UNC93B1, TRIM5, HP, GIT1, TAP2, ABR, TAP1, AP2A1, MAU2, LIN7C, RAB7A, SMAD2, COPS7B, PDS5B, STAG2, ARL8B, CSNK2A2, CCN1, VPS18, PPP2R5E,
ARL15, SENP7, ZNF324, ERBB3, NFE2L2, STEAP3, WASHC5, VRK1, SEL1L, ADNP, GPRC5A, AP3M1, ATP6V1B2, LSG1, DTNBP1, PDZD8, GOLPH3L, TM9SF1, HGS, ZNF460, RUFY1, ANAPC7, RAB21, PTPN1, PSEN1,
PSAP, ELMO3, SEC22B, RCN1, COPB2, KIF5B, CDK5, SUZ12, KLC4, ACSF2, TJP2, SMC3, AP2M1, CETN3, ZNF747, SCARB2, PRKAB1, PLEK2, MAP1S, ZNF280D, ZNF45, RPS6KA4, RAB3GAP2, ANAPC1, CLN5,
HAUS3, BAIAP2, TAGLN2, FGA, ZFP82, VPS35, HOOK1, ZNF829, ATG3, GOLT1B, POGZ, SNF8, NIPBL, DYNLL1, GDF9, SMARCA2, PPT1, RBBP4, MAPK8, ZNF483, TRAPPC5, WDFY1, YKT6, RBBP7, RPS6KA5,
CDK1, CDC42, CAB39, STAT5A, SNAP29, ARAP3, TSC1, ARHGEF10L, STX4, PIBF1, ERLIN2, MON2, ACTL6A, EXOC5, VTA1, ZNF649, SCAMP2, IPO8, SNX7, LANCL1, GADD45GIP1, DGKQ, PTPN6, ANAPC2, MTOR,
WDFY3, KPNA2, SNX27, WLS, RPL5, ZMYM3, SCAMP4, NKIRAS2, STAM, VPS51, PLIN3, REPS1, EHMT2, ATP6V1D, MYO6, EXOC3, CLPB, RANBP1, OSBPL3, STX3, ZWINT, RHOT1, HMMR, RAP1A, EXOC2,
OXSR1, EPB41L2, UBR5, TTC19, ZNF773, TRIM29, DNM1L, DIAPH1, CLASP2, TBC1D17, SMAD4, ATP6V1C2, GNA11, ANXA6, SNTB2, ARFGEF2, NARF, RALA, VPS29, GRTP1, RAB1A, EHD4, RHEB, NIBAN2, ADRM1,
CDC27, RAB13, IRF9, PITPNA, VAC14, NSL1, NSF, CDIPT, DYNC1LI2, ATR, MAP2K4, ARF6, CHAF1B, VPS39, LAMP1, MIS12, VPS37B, CHAF1A, PPP2R1B, XPOT, MAPKAPK2, MOSPD2, GM2A, RBX1, PLEKHA1,
BIN1, CBX3, CKAP5, RRAS, RHOG, ZNF462, CHAMP1, PRKAG1, AGK, YIF1A, TF, ZNF227, TAOK3, PCYOX1, LEMD3, PTPN9, RPS6KA1, RAB20, ARFRP1, COPS6, CSNK1D, STX12, USO1, ATP6V1E1, ZNF302,
HOOK2, SACM1L, SH3GLB2, ZNF518A, VAMP3, STX17, PPP2CB, VPS45, ARFGEF1, ANAPC13, TRIM28, SYK, SNX14, HSF1, FGD3, AP3B1, FIG4, AKAP8, BNIP1, KDM1A, ERBIN, SEC61A1, PPP2R5A, KPNA4, STX5,
GOLIM4, NUF2, GOLPH3, RPS6KA3, CISD2, USE1, TBC1D1, STX18, FGB, SNX1, GALC, ZNF195, IQGAP3, RABL2A, SUV39H2, PRKAA1, PICK1, CBX5, ATP6V1H, HNRNPH1, VPS33B, ARHGAP18, HIP1, SNAP23, EXPH5,
CCNB2, SH3BP1, NEK6, TIMM50, VPS26A, EDEM3, PRKDC, TBC1D10B, NEDD1, EXOC4, SEPTIN8, ZWILCH, AKAP8L, CNBP, ERGIC2, SFT2D2, AURKB, MVB12A, ILK, SCFD2, GSK3B, EXOC7, TXLNA, PGAM5, USP9X,
GOSR2, RAB35, EPS15, CALU, CALCOCO1, VAPB, VPS11, CASK, FNBP1L, ATP6V1A, SYNJ2BP, COPE, JAK1, PIK3R4, SGO1, RIC8A, BCAP31, SMARCA4, RB1, PTK2B, RALB, SMC4, MVP, RRAS2, TNFAIP8,
RPL26L1, BUB1B, VPS28, COG5, CUX1, GOLGA7, PACSIN2, KIFC1, RAB9A, PTK2, TAOK1, TUBGCP2
